Organism: Homo sapiens
Source: ChIP-Atlas target genes
Method: ChIP-seq peaks within 1 kb of the transcription start site, averaged over public experiments; at most 1,000 genes are listed

Genes ranked by mean peak score (1000):
PREPL, CAMKMT, RNF187, SSNA1, ANAPC2, MTRNR2L8, CWC25, GPAM, MTRNR2L2, NOC4L, DDX51, FANCD2, CDCA7, RPL9, LIAS, TBL3, NUP153, GTF2H3, EIF2B1, MRM3, GLOD4, MRPL55, HAUS5, PPIL4, RANBP2,
TRIAP1, CCDC86, ATP1B3, USP17L5, USP17L30, USP17L29, USP17L28, USP17L27, USP17L26, USP17L25, USP17L24, PHF5A, ACO2, NUP214, RBM42, RWDD1, BRAF, AP2B1, TRMT44, ACOX3, RLF, APTX, RNF166, CTU2, IPO11,
TAF6, CNPY4, SSU72, PHF7, BAP1, MAGOHB, BDP1, DTNB, NDC80, METTL4, POMZP3, MAGOH, METTL25B, ISG20L2, SF3B5, CCDC59, ZNF721, PIGG, ADPGK, FAM149B1, ECD, TRMT61B, RRM1, KIAA1143, PDE4A,
UBR4, KIF15, JOSD2, TMEM183A, USP36, MVK, DHDDS, JOSD1, RBM18, MRRF, HECA, AASDH, SLC25A3, OXNAD1, DPH3, COPS8, ATXN1L, FANK1, RNF139, ELL2, SLC35E1, SRRD, HPS4, ATP9B, MIR3667HG,
SPTLC1, MTRNR2L9, NDUFA10, PINX1, NOP9, DHRS1, RFX1, PRMT9, HINT3, DHX40, HES4, MTHFSD, PSTK, PAK1, PPP2R3B, VPS37B, RGPD6, POT1, PPIG, NAF1, FBXO34, RPS6KB2, WDR4, CTDP1, ZCCHC9,
SRSF11, PPWD1, LRRC40, CENPK, MAP3K7, CYCS, HOMER1, RTF2, RPA2, TMTC4, CCNL1, MAP3K13, RGPD1, ELOVL5, THUMPD1, COMMD1, CCT4, EMD, POLR1F, QTRT2, CCDC191, EDF1, NUF2, COX18, RPL34,
RGPD2, C9orf72, NAT10, MRPS17, PPP4R3A, DUS2, DDX28, MAP2K1, TTC1, MRGPRX1, SPOP, SF3B6, FAM228B, C1D, DDX19A, VPS37A, CNOT7, OXSR1, OGDH, SPATC1L, ARID5B, CYP4F11, NSRP1, TSN, ZNG1E,
CCNH, TPT1, ENSA, WDR53, FBXO45, WHR1, DXO, GTPBP10, CAAP1, RNMT, MIMS1, ZNG1C, SELENOK, OPA3, DCP1A, BET1, AP5S1, MAPKAPK5, CTAGE6, RRP1, GOLGA5, NFX1, LOC102724594, U2AF1, ZSWIM7,
TTC19, MXI1, RBKS, BABAM2, CTAGE8, CTAGE4, PRPF4, CDC26, VCPKMT, ICE1, FUNDC2, CLK1, RMDN3, WASF1, MFN2, CDC40, ZNF26, CTAGE15, ZNG1F, WFDC3, DNTTIP1, GOSR2, GAGE2C, GAGE2B, GAGE2A,
ATG16L1, SPTY2D1, MED9, EFTUD2, DNAAF19, TUFM, SH2B1, DHX36, GHITM, GTF2IRD2B, GCLM, ERCC5, ZSWIM6, STX18, GARIN5A, EMC10, TUBGCP6, SCLT1, NUDT18, C4orf33, PGBD4, EMC7, LCE2B, ZNG1B, POLR2M,
XKR9, STRAP, NCBP2AS2, NCBP2, LACTB2, UTP15, ANKRA2, SEC31A, KPTN, OR2T2, FRA10AC1, SNRPC, CSNK1G2, FEM1A, PUM3, KPNB1, NUP133, CDADC1, SIRT2, NFKBIB, DEFB107B, DEFB107A, RPL32, SNRPB2, DCTN1,
ABT1, SETD3, CCNK, WDR75, DYNLT2, OSTC, ERMARD, STXBP3, ADIPOR2, RALGAPA1, PSMB2, RNF7, VDAC2, TBC1D22A, LANCL2, OTUD6B, INTS12, GSTCD, RPS8, GNAL, ATAD3B, POLR2E, SLC44A1, MTRNR2L10, JARID2,
OR2A42, CLN5, NUP54, MRPL2, KLC4, SNX22, COQ7, USP14, PEX10, TSNAX, ZBTB45, STK38L, USP17L15, TRMT5, SLC38A6, OR2W5, NME1-NME2, NME1, ABCA3, HOMEZ, MORF4L1, NOLC1, FAM227B, DTWD1, GARS1,
SPATA7, PEF1, PFAS, EMC4, AMY1C, AMY1A, ZNF567, ZNF383, MCM10, ATXN2L, TPR, SAR1B, ODR4, NHP2, LAMTOR5, TMEM259, CREM, RGPD8, RGPD5, MRPL21, IGHMBP2, CDK11B, TRUB1, CMTR1, RIOK2,
RANBP6, ARHGEF7, TMEM71, PHF20L1, HTR5A, CCNA2, KCNH1, CCDC174, UQCC4, AK2, YTHDC1, MDN1, MIA3, HMGCS1, RFC1, TIMM22, SUPV3L1, IDH3B, SLC35F5, XRCC6, DESI1, NUP42, MSMO1, CDC73, CENPW,
ATP5MC1, ZFPL1, SECISBP2, CDCA5, FDXACB1, CFAP68, ZNF548, OR2T7, MRPS5, FCF1, AREL1, LMTK2, SERINC3, ALG10B, RUNX1T1, SMU1, NSUN4, ANAPC10, ABCE1, GUF1, PWP1, USPL1, TFCP2, PPAN-P2RY11, PPAN,
HMGB1, SLC35B1, RBM17, CACTIN, ORMDL3, HBS1L, ZNF843, AQR, TOMM6, PGAP2, MMADHC, NFYC, ING4, SERP1, POLR1H, EIF2A, DPH6, WDR74, SLC30A9, CCDC77, LRRC59, EXOSC9, ACTR10, IQSEC3, UTP25,
TATDN3, NSL1, FOXJ3, DSTYK, MNAT1, MARCHF4, SEC13, ZNF263, UNC79, FAF1, ZNF547, TRAPPC2B, B2M, DYNC1LI2, PMVK, PAFAH2, NUFIP1, GPALPP1, CNOT1, PKNOX1, ANKRD13C, ACAD9, SPSB3, COMMD2, DCUN1D5,
XRRA1, SPCS2, SIVA1, LCE2A, UCHL5, RO60, RNASEH1, TMEM160, HNRNPA1, CBX5, FASTKD4, GTF2B, CFAP263, BOD1, SP2, RNF13, TCTN3, RPL12, LRSAM1, YJU2, DAB1, BCL10, GOSR1, DIAPH3, TFIP11,
OR9G9, LDAH, XAGE1B, XAGE1A, RPIA, SLC25A38, DLD, PKN2, NXF1, ZNG1A, SCFD2, PNPLA8, RAC3, LCE2C, MLF1, NCAPH2, LMF2, C12orf43, AXIN2, PISD, PSMD1, MMUT, FDXR, FBXW9, CENPQ,
CAMLG, MED23, DUS3L, DNAJB12, ZBTB21, DOLPP1, AMY1B, PAPOLB, NDUFV1, TTLL11, SULT4A1, CRB1, RABGGTB, ZNF593, PLCB1, C1orf232, TMUB2, SUDS3, ESYT2, ARRDC4, ELP1, DNAJC24, DCDC1, CDK5RAP1, ABITRAM,
FBXW7, YTHDC2, ZSCAN22, TMEM230, STARD3NL, TBP, PSMB1, KDM5A, MPV17L2, CHMP4B, CTCF, BTG1, PURB, PIGU, PCID2, CUL4A, BIRC2, FUS, MTF2, METTL15, KIF18A, FEM1C, RBBP5, PSMD3, MRPS23,
GTF2H2C, RABL3, GTF2E1, OR4D2, RPS12, IARS1, GTF2IRD2, ZNF138, PPP1R17, RFT1, DNAH6, TSSC4, SORCS1, SCN11A, GIMAP7, TSLIG2, TIMM10B, ARFIP2, TCAF2, NRIP1, RPS13, NSMCE3, OR2A7, KHSRP, TRIM52,
PREX2, WDR36, UFL1, TYK2, LOC730098, PRPF38A, ORC1, NFE2L2, TMEM181, FAU, ERI3, RPL21, RNPS1, MED27, TTBK2, EIF4A1, STX4, HSPA2, PDAP1, BUD31, RAD54L, HNRNPA3, NELFA, FAM131A, CCNL2,
NARS1, FAM76A, ZGRF1, LARP7, YARS1, S100PBP, PRICKLE2, TFPT, PRPF31, NEK1, N4BP1, IFRD2, TMEM208, FBXL9P, EIF4A3, OR10J1, NBEAL1, CSTPP1, CCDC7, SAP30BP, RECQL5, PSMD12, ZNRD2, USP8, KIFC1,
DUX4, USP30, RGPD3, CHMP4A, HPS5, GTF2H1, TRMO, THAP9, SF3A3, CHLSN, TRNT1, EIF1, MAP3K2, TMEM198, MIB2, EXOC6B, CHPF, BBS1, RSAD2, C1orf74, KCTD16, IKZF5, ACADSB, USP42, TOP3B,
PITRM1, GTF2H2C_2, SLC35A4, NSA2, GFM2, APBB3, TMEM217, THADA, TBC1D22B, RPS3, DEFB4A, CDC14C, ZC3H13, NRBF2, MRPL4, GAGE8, GAGE2E, GAGE2D, GAGE13, SLC25A51, MBIP, ALG10, PNPLA6, SRD5A2, HS1BP3,
TSLIG3B, CFAP418, YWHAZ, SYCP2, SLC35B4, FAM217B, ATP10D, ZC3H15, KCNMA1, C22orf42, OR2A4, RPP14, KCNB2, HTD2, ALKBH3, TMEM222, PROSER1, NHLRC3, HES3, GGNBP2, SLC25A36, NUP205, MUL1, ATG5, ATF1,
NACA2, TTC14, SLC39A9, ERH, PLAA, IFT74, AIG1, UBE4A, RBSN, RAD18, GTF2H2, ANKHD1-EIF4EBP3, ANKHD1, NABP1, UGP2, SHTN1, PCLAF, RABL2A, POLR2K, C10orf88, CSTF1, AURKA, ZC3H3, TRIP4, RBM15B,
ALDH1A2, RRP1B, RNF141, RCE1, HSF2BP, PABIR1, ZNF875, ZNF839, ZNF133, ZBTB11, MPHOSPH6, AOPEP, TRMT10C, PDE7A, LCE1B, DDX18, SARAF, LEKR1, COMMD9, UBN1, PES1, GLYR1, ERAP1, NHLRC1, MTOR,
PHF20, NPS, TOMM5, SEMA3D, ARIH1, ZNF140, USP1, LIN54, LCE6A, SLC24A1, SKA2, PRR11, PDE6D, MINPP1, INTS14, COPS7B, CCAR2, RAB3C, STAT3, HNRNPL, MTFR2, GRIN3A, DHX8, ZNF830, LENG8,
CCT6B, RPS7, DYNC2LI1, TMCC2, RABGEF1, DCP1B, CHRM3, ZCCHC4, RHOJ, PIN4, CHMP7, ZNF268, THAP6, SGO1, GAGE12F, ZNF335, ZNF23, ERLIN2, WTAP, TRIM36, TEFM, SOD2, MTUS2, NUDT15, FAR1,
ZAR1L, BRCA2, TRAF2, OR4K1, MTURN, GID4, GALNT11, ATPAF2, THAP4, PXK, PRKG2, ATG4B, AP1G1, ABLIM1, NUP107, PRKAR1A, NOL11, MRPL44, ZSCAN5A, NR1H3, NDUFAF5, ESF1, CCNT1, ACP2, MVD,
WDHD1, SOCS4, MFF, DCTN4, SPRING1, RNFT2, RPL6, PTPN11, PPARD, GAGE7, GAGE6, GAGE5, GAGE4, GAGE12I, GAGE12B, EYA1, ZNF891, ZNF10, SYNPR, SLC24A2, RNASEH2A, SECISBP2L, PDCD7, THRAP3, TBC1D19,
DDX25, SLFN11, RAD23A, SLX1B, SLX1A, PHF1, CPLX2, BOLA2B, BOLA2, MAPK8IP3, ZBED8L, DDX42, CCDC47, PCBP2, MRPS15, NME6, ANKS1B, ZRANB2, PINK1, PDE1C, APCDD1, XPNPEP3, ST13, RAB11B, PRRC2B,
ELP5, CTDNEP1, AIRIM, RTTN, HLF, FOXD4L4, WDR48, PPP6C, MED4, AHCYL1, PTN, DEFB4B, MRPL40, HIRA, GTF3C3, DPP8, AARS2, CXXC1, SELENOH, B3GAT2, RARS1, LOC101928764, KAT7, CYP4A11, ARG2,
KMT5C, BLTP1, GAR1, GAN, UBAP1, DOP1A, GOT2, CSNK1A1L, USP17L3, FRG1, CHD8, ANKRD46, SRSF5, SENP5, FMNL3, CLDN18, NDEL1, ICE2, TMF1, SNAPC5, RPS29, PEX3, HAT1, ADAT2, SDHAF3,
TMA16, CACNG3, AGGF1, ZNF543, MRPS31, FAM133B, ZNF628, AKIRIN1, KLHL7, CCP110, NUP85, ERI1, EPRS1, CTNNB1, TMEM242, THBS4, ITGB3BP, EFCAB7, SNX13, SEC11A, PAK1IP1, ELK4, DARS2, CENPL, C6orf52,
VRK1, PCSK1, WDR89, LMBR1, CHD1L, ZFAND2A, XBP1, NAA40, MED30, DCLRE1B, AP4B1, ANKRD17, HSD17B12, CCDC80, YJU2B, TAF11, NCAPD2, MRPL51, POGZ, NDUFS7, SLC71A3P, BOLA2-SMG1P6, ABR, IFT56, TAF13,
RPLP2, PARP2, PARL, GMCL1, CRNKL1, CFAP61, CALCR, SSBP1, PPP2R5A, U2SURP, TPM3, RAB6A, NCEH1, FBXW2, SMIM30, UBAP2L, R3HDM2, MLH1, MAF1, LCE1C, EPM2AIP1, LTAP1, VCP, ARID2, RPS6

Factor: MECP2 (methyl-CpG binding protein 2)
